negative regulation of DNA damage checkpoint
Drosophila melanogaster, Gene Ontology annotations

Any process that stops, prevents, or reduces the frequency, rate or extent of a DNA damage checkpoint.

Identifier: GO:2000002
Parent terms: is a negative regulation of cell cycle checkpoint; is a regulation of DNA damage checkpoint
Regulates: negatively regulates DNA damage checkpoint signaling
Aspect: biological process
Evidence codes: IGI genetic interaction

Genes annotated directly (1):
- armi (armitage): involved in, IGI with lok PMID:24946235
